Organism: Homo sapiens
Source: MSigDB 2026.2.Hs, GO biological process

Members (10):
- AKIRIN1 (akirin 1)
- EPHB1 (EPH receptor B1)
- KAT8 (lysine acetyltransferase 8)
- MCUB (mitochondrial calcium uniporter dominant negative subunit beta)
- MEGF10 (multiple EGF like domains 10)
- MSTN (myostatin)
- MYLK2 (myosin light chain kinase 2)
- PAX7 (paired box 7)
- SIRT2 (sirtuin 2)
- SIX4 (SIX homeobox 4)

Set: GOBP_SKELETAL_MUSCLE_SATELLITE_CELL_DIFFERENTIATION
skeletal muscle satellite cell differentiation
Exact source: GO:0014816
